GO term: erythropoietin-mediated signaling pathway
Species: Sus scrofa
Database: Gene Ontology annotations
Description: The series of molecular signals initiated by erythropoietin (EPO) binding to the erythropoietin receptor (EPO-R) on the surface of a target cell, and ending with the regulation of a downstream cellular process, e.g. transcription.
Identifier: GO:0038162
Synonyms: EPO-R signaling pathway; erythropoietin receptor signaling pathway
Parent terms: is a cytokine-mediated signaling pathway; part of cellular response to erythropoietin
Aspect: biological process
Evidence codes: IBA biological aspect of ancestor; IEA electronic annotation; ISS sequence or structural similarity

Genes annotated directly (5):
- EPO (erythropoietin): involved in, ISS; IBA; IEA
- EPOR (erythropoietin receptor): involved in, IBA; IEA
- JAK2 (Janus kinase 2): involved in, IEA
- KIT (KIT proto-oncogene, receptor tyrosine kinase): involved in, ISS
- RHEX (regulator of hemoglobinization and erythroid cell expansion): involved in, IEA
